Pathway: Chondrodysplasia Punctata II, X-Linked Dominant (CDPX2)
Species: Rattus norvegicus
Database: SMPDB, Enrichment Map gene sets
Identifier: SMP0000388
Note: members projected from human orthologs

Genes (19):
Lipa, Sc5d, Sqle, Acat2, Mvd, Cyp51, Idi1, Hmgcr, Dhcr24, Fdps, Soat1, Msmo1, Hsd17b7, Ebp, Ggps1, Lss, Fdft1, Tm7sf2, Pmvk
